# Brain_Chen-Plotkin08_40genes_FTLD-U

Organism: Homo sapiens
Source: GeneSigDB
Tissue: Brain
Study organism: Human
Platform: affy_U133A
Source paper: PMID 18223198, Table31

Table 3. Top 20 transcripts showing differential expression in frontotemporal lobar degeneration with ubiquitinated inclusions (FTLD-U); Sixteen FTLD-U cases were compared to 8 normal controls on Affymetrix U133A microarrays. A statistical cutoff of P < 0.001 was used to identify genes with differential expression  which were then ranked based on fold change (FC  disease/normal). The 20 genes with largest increases (top) and decreases (bottom) in expression  identified by GeneSymbol and name  are shown for frontal cortex samples.

Genes (33):
- ABCA8 (ATP binding cassette subfamily A member 8)
- ANGPT1 (angiopoietin 1)
- APLNR (apelin receptor)
- AQP1 (aquaporin 1 (Colton blood group))
- ARC (activity regulated cytoskeleton associated protein)
- C4B (complement C4B (Chido/Rodgers blood group))
- COL4A5 (collagen type IV alpha 5 chain)
- DCN (decorin)
- DLGAP2 (DLG associated protein 2)
- ECM2 (extracellular matrix protein 2)
- EGR1 (early growth response 1)
- EGR3 (early growth response 3)
- EGR4 (early growth response 4)
- GAS1 (growth arrest specific 1)
- GFRA2 (GDNF family receptor alpha 2)
- GREM2 (gremlin 2, DAN family BMP antagonist)
- GRM7 (glutamate metabotropic receptor 7)
- HS3ST2 (heparan sulfate-glucosamine 3-sulfotransferase 2)
- HTR2A (5-hydroxytryptamine receptor 2A)
- ID4 (inhibitor of DNA binding 4)
- KANK2 (KN motif and ankyrin repeat domains 2)
- KLF4 (KLF transcription factor 4)
- NPTX2 (neuronal pentraxin 2)
- NRN1 (neuritin 1)
- OMD (osteomodulin)
- PAK3 (p21 (RAC1) activated kinase 3)
- PPP3R1 (protein phosphatase 3 regulatory subunit B, alpha)
- PTPRN (protein tyrosine phosphatase receptor type N)
- SLC14A1 (solute carrier family 14 member 1 (Kidd blood group))
- SLC7A11 (solute carrier family 7 member 11)
- SV2C (synaptic vesicle glycoprotein 2C)
- SYT5 (synaptotagmin 5)
- VGF (VGF nerve growth factor inducible)
